L-histidine catabolic process
Mus musculus, Gene Ontology annotations

The chemical reactions and pathways resulting in the breakdown of L-histidine.

Identifier: GO:0006548
Synonyms: histidine breakdown; histidine catabolism; histidine degradation
Parent terms: is a amino acid catabolic process; is a aromatic amino acid catabolic process; is a imidazole-containing compound catabolic process; is a proteinogenic amino acid catabolic process
Aspect: biological process
Evidence codes: IBA biological aspect of ancestor; IDA direct assay; IEA electronic annotation; IMP mutant phenotype; ISO sequence orthology; TAS traceable author statement

Genes annotated directly (5):
- Ftcd (formiminotransferase cyclodeaminase): acts upstream of or within, TAS PMID:10773664
- Amdhd1 (amidohydrolase domain containing 1): involved in, IEA; IBA
- Hdc (histidine decarboxylase): acts upstream of or within, IMP PMID:11478947; TAS PMID:11781289 | involved in, IBA; ISO; IEA
- Uroc1 (urocanase domain containing 1): involved in, IBA; IEA; ISO
- Hal (histidine ammonia lyase): acts upstream of or within, IDA PMID:8486363 | involved in, IEA; IBA; ISO
